# cell proliferation in forebrain

Organism: Macaca mulatta
Source: Gene Ontology annotations
Aspect: biological process
Evidence codes: IEA electronic annotation

The creation of greater cell numbers in the forebrain due to cell division of progenitor cells.

Genes annotated directly: involved in, IEA (6):
WNT3A, KIF14, DIXDC1, NFIB, SIX3, WNT7A

Further genes annotated to more specific terms (6):
PCM1, NUMBL, NUMB, HOOK3, DCT, AKNA

Identifier: GO:0021846
Parent terms: is a neural precursor cell proliferation; part of forebrain development
Child terms with annotated genes: neuroblast division in subventricular zone (3); forebrain ventricular zone progenitor cell division (2); interkinetic nuclear migration (2)
